NFATC1 (nuclear factor of activated T cells 1)
Homo sapiens, TransmiR v3, ChIP-seq

Level 1: binding at a predicted promoter (89):
- hsa-mir-10393
- hsa-mir-5696
- hsa-mir-4493
- hsa-mir-6511a-2
- hsa-mir-3138
- hsa-mir-658
- hsa-mir-6090
- hsa-mir-4539
- hsa-let-7a-3
- hsa-mir-190a
- hsa-mir-1288
- hsa-mir-4263
- hsa-mir-4522
- hsa-mir-5693
- hsa-mir-3180-3
- hsa-mir-4751
- hsa-mir-4655
- hsa-mir-3180-2
- hsa-mir-6073
- hsa-mir-1271
- hsa-mir-4642
- hsa-mir-1225
- hsa-mir-3180-4
- hsa-mir-7112
- hsa-mir-4514
- hsa-mir-12119
- hsa-mir-10397
- hsa-mir-3155a
- hsa-mir-3178
- hsa-mir-6770-2
- hsa-mir-8071-1
- hsa-mir-670
- hsa-mir-6866
- hsa-mir-1255a
- hsa-mir-4507
- hsa-mir-4804
- hsa-mir-3913-2
- hsa-mir-3184
- hsa-mir-3180-5
- hsa-mir-103a-1
- hsa-mir-3661
- hsa-mir-5188
- hsa-mir-3913-1
- hsa-mir-2467
- hsa-mir-4537
- hsa-mir-3143
- hsa-mir-3619
- hsa-mir-10392
- hsa-mir-3183
- hsa-mir-4477b
- hsa-mir-6810
- hsa-mir-639
- hsa-mir-3679
- hsa-mir-12136
- hsa-mir-197
- hsa-mir-497
- hsa-mir-4683
- hsa-mir-1843
- hsa-mir-3927
- hsa-let-7b
- hsa-mir-4757
- hsa-mir-4442
- hsa-mir-6746
- hsa-mir-4486
- hsa-mir-8066
- hsa-mir-3180-1
- hsa-mir-6077
- hsa-mir-4690
- hsa-mir-129-2
- hsa-mir-4795
- hsa-mir-8072
- hsa-mir-195
- hsa-mir-4441
- hsa-mir-6773
- hsa-mir-4440
- hsa-mir-1296
- hsa-mir-3921
- hsa-mir-3909
- hsa-mir-4669
- hsa-mir-3675
- hsa-mir-632
- hsa-mir-3198-2
- hsa-mir-6529
- hsa-mir-4763
- hsa-mir-6780b
- hsa-mir-142
- hsa-mir-5087
- hsa-mir-10399
- hsa-mir-4538

Level 2: binding at a promoter supported by high-throughput data (214):
hsa-mir-1185-1, hsa-mir-1185-2, hsa-mir-1193, hsa-mir-1197, hsa-mir-1244-1, hsa-mir-1248, hsa-mir-126, hsa-mir-1262, hsa-mir-127, hsa-mir-1278, hsa-mir-1287, hsa-mir-1289-1, hsa-mir-1291, hsa-mir-1292, hsa-mir-1304, hsa-mir-1307, hsa-mir-134, hsa-mir-1343, hsa-mir-136, hsa-mir-1537, hsa-mir-1539, hsa-mir-154, hsa-mir-181a-1, hsa-mir-181a-2, hsa-mir-181b-1,
hsa-mir-181b-2, hsa-mir-191, hsa-mir-1914, hsa-mir-198, hsa-mir-21, hsa-mir-2110, hsa-mir-2116, hsa-mir-22, hsa-mir-299, hsa-mir-300, hsa-mir-3064, hsa-mir-30a, hsa-mir-30c-2, hsa-mir-3136, hsa-mir-3145, hsa-mir-3146, hsa-mir-3153, hsa-mir-3175, hsa-mir-3177, hsa-mir-3189, hsa-mir-3193, hsa-mir-320a, hsa-mir-323a, hsa-mir-323b, hsa-mir-324,
hsa-mir-329-1, hsa-mir-329-2, hsa-mir-337, hsa-mir-3614, hsa-mir-3615, hsa-mir-3651, hsa-mir-3652, hsa-mir-3662, hsa-mir-3677, hsa-mir-3680-1, hsa-mir-3680-2, hsa-mir-369, hsa-mir-370, hsa-mir-376a-1, hsa-mir-376a-2, hsa-mir-376b, hsa-mir-376c, hsa-mir-377, hsa-mir-379, hsa-mir-380, hsa-mir-381, hsa-mir-382, hsa-mir-3912, hsa-mir-3944, hsa-mir-409,
hsa-mir-410, hsa-mir-411, hsa-mir-412, hsa-mir-423, hsa-mir-424, hsa-mir-425, hsa-mir-4295, hsa-mir-4308, hsa-mir-431, hsa-mir-4315-1, hsa-mir-4315-2, hsa-mir-432, hsa-mir-433, hsa-mir-4422, hsa-mir-4459, hsa-mir-4485, hsa-mir-4506, hsa-mir-450a-1, hsa-mir-450a-2, hsa-mir-450b, hsa-mir-4511, hsa-mir-4512, hsa-mir-4523, hsa-mir-4534, hsa-mir-4633,
hsa-mir-4639, hsa-mir-4644, hsa-mir-4646, hsa-mir-4651, hsa-mir-4657, hsa-mir-4666a, hsa-mir-4706, hsa-mir-4720, hsa-mir-4771-2, hsa-mir-4774, hsa-mir-4782, hsa-mir-4803, hsa-mir-485, hsa-mir-487a, hsa-mir-487b, hsa-mir-493, hsa-mir-494, hsa-mir-495, hsa-mir-496, hsa-mir-5001, hsa-mir-503, hsa-mir-5047, hsa-mir-5089, hsa-mir-539, hsa-mir-541,
hsa-mir-542, hsa-mir-543, hsa-mir-544a, hsa-mir-544b, hsa-mir-548ac, hsa-mir-553, hsa-mir-554, hsa-mir-555, hsa-mir-5687, hsa-mir-5695, hsa-mir-5697, hsa-mir-571, hsa-mir-581, hsa-mir-589, hsa-mir-611, hsa-mir-612, hsa-mir-6125, hsa-mir-616, hsa-mir-623, hsa-mir-628, hsa-mir-629, hsa-mir-630, hsa-mir-636, hsa-mir-642a, hsa-mir-647,
hsa-mir-6501, hsa-mir-6511a-1, hsa-mir-6511b-1, hsa-mir-6514, hsa-mir-6515, hsa-mir-654, hsa-mir-655, hsa-mir-656, hsa-mir-659, hsa-mir-665, hsa-mir-668, hsa-mir-6728, hsa-mir-6743, hsa-mir-6748, hsa-mir-6749, hsa-mir-6750, hsa-mir-6751, hsa-mir-6753, hsa-mir-6755, hsa-mir-6762, hsa-mir-6766, hsa-mir-6770-1, hsa-mir-6770-3, hsa-mir-6775, hsa-mir-6779,
hsa-mir-6783, hsa-mir-6801, hsa-mir-6805, hsa-mir-6806, hsa-mir-6807, hsa-mir-6812, hsa-mir-6817, hsa-mir-6820, hsa-mir-6824, hsa-mir-6826, hsa-mir-6827, hsa-mir-6835, hsa-mir-6837, hsa-mir-6840, hsa-mir-6843, hsa-mir-6844, hsa-mir-6848, hsa-mir-6855, hsa-mir-6856, hsa-mir-6861, hsa-mir-6862-1, hsa-mir-6862-2, hsa-mir-6868, hsa-mir-6870, hsa-mir-6886,
hsa-mir-6894, hsa-mir-6895, hsa-mir-7110, hsa-mir-7111, hsa-mir-758, hsa-mir-761, hsa-mir-762, hsa-mir-769, hsa-mir-770, hsa-mir-7705, hsa-mir-889, hsa-mir-937, hsa-mir-940, hsa-mir-95
